# NCI-H929

Organism: Homo sapiens
Source: Harmonizome dataset COSMIC Cell Line Gene CNV Profiles
Set type: cell line
Association: gene-cell line associations by copy number variation of gene across cell lines
Measurement: copy number variation by microarray

Human multiple myeloma cell line; established from the pleural effusion of a 62-year-old white woman with myeloma (IgAkappa) at relapse. (BRENDA Tissue and Enzyme Source Ontology, BTO_0002416)

Low copy number (1):
IGHG1
